# calcium ion transport

Organism: Candidozyma auris
Source: Gene Ontology annotations
Aspect: biological process
Evidence codes: IEA electronic annotation

The directed movement of calcium (Ca) ions into, out of or within a cell, or between cells, by means of some agent such as a transporter or pore.

Genes annotated directly (2):
- CJI97_000855: acts upstream of or within, IEA
- CJI97_000263: acts upstream of or within, IEA

Further genes annotated to more specific terms (4):
B9J08_000473 B9J08_002725 CCH1 PMR1

Identifier: GO:0006816
Synonyms: calcium transport
Parent terms: is a metal ion transport
Child terms with annotated genes: calcium ion import (3); calcium ion transmembrane transport (4); calcium ion import into cytosol (3)
